LHX4 (LIM homeobox 4)
Homo sapiens, ChIP-Atlas target genes

Method: ChIP-seq peaks within 1 kb of the transcription start site, averaged over public experiments; at most 1,000 genes are listed

Genes ranked by mean peak score (2):
RGPD2 RGPD1
